GO term: esophagus smooth muscle contraction
Species: Rattus norvegicus
Database: Gene Ontology annotations
Description: A process in which force is generated within smooth muscle tissue, resulting in a change in muscle geometry. This process occurs in the esophagus. Force generation involves a chemo-mechanical energy conversion step that is carried out by the actin/myosin complex activity, which generates force through ATP hydrolysis. The esophagus is the muscular membranous segment between the pharynx and the stomach in the upper gastrointestinal tract.
Identifier: GO:0014846
Parent terms: is a gastro-intestinal system smooth muscle contraction
Aspect: biological process
Evidence codes: IEA electronic annotation; ISO sequence orthology; ISS sequence or structural similarity

Genes annotated directly (2):
- Sulf1 (sulfatase 1): involved in, ISS; ISO
- Sulf2 (sulfatase 2): involved in, IEA; ISO
